Organism: Homo sapiens
Source: Gene Ontology annotations
Aspect: biological process
Evidence codes: IBA biological aspect of ancestor; IDA direct assay; IEA electronic annotation; IGI genetic interaction; IMP mutant phenotype; ISS sequence or structural similarity

Genes annotated directly (9):
- EIF4A3 (eukaryotic translation initiation factor 4A3): involved in, IEA
- PTEN (phosphatase and tensin homolog): involved in, ISS
- CBLN1 (cerebellin 1 precursor): involved in, IMP PMID:27418511
- GRM5 (glutamate metabotropic receptor 5): involved in, IEA
- MTMR2 (myotubularin related protein 2): involved in, ISS; IEA
- LRRK2 (leucine rich repeat kinase 2): involved in, ISS (occurs in pyramidal neuron; occurs in cerebral cortex); IEA
- PRKN (parkin RBR E3 ubiquitin protein ligase): involved in, IEA
- TMEM25 (transmembrane protein 25): involved in, ISS; IBA; IEA
- NLGN4X (neuroligin 4 X-linked): involved in, IDA PMID:19726642

Complexes and other annotated entities (1):
- Amyloid-beta protein 40/42 oligomeric complex: involved in, IGI with APP (occurs in hippocampal pyramidal neuron; part of regulation of synaptic activity) PMID:17360908

Further genes annotated to more specific terms (2):
ELOVL4, MIR30B

GO term: negative regulation of excitatory postsynaptic potential
Any process that prevents the establishment or decreases the extent of the excitatory postsynaptic potential (EPSP) which is a temporary increase in postsynaptic potential due to the flow of positively charged ions into the postsynaptic cell. The flow of ions that causes an EPSP is an excitatory postsynaptic current (EPSC) and makes it easier for the neuron to fire an action potential.
Identifier: GO:0090394
Synonyms: negative regulation of excitatory post-synaptic membrane potential; reduction of excitatory postsynaptic membrane potential
Parent terms: is a negative regulation of biological process; is a modulation of excitatory postsynaptic potential
Regulates: negatively regulates excitatory postsynaptic potential
Child terms with annotated genes: negative regulation of mini excitatory postsynaptic potential (2)
